GO term: CORVET complex
Species: Saccharomyces cerevisiae S288C
Database: Gene Ontology annotations
Description: A multimeric protein complex that acts as an endosomal tethering complex (CORVET = class C core vacuole/endosome tethering) by cooperating with Rab GTPases to capture endosomal vesicles and trap them prior to the action of SNAREs; the complex is involved in endo-lysosomal biogenesis and required for transport between endosome and vacuole. The Saccharomyces cerevisiae complex contains Vps8p, Vps3p, Pep5p, Vps16p, Pep3p, and Vps33p.
Identifier: GO:0033263
Parent terms: is a vesicle tethering complex; part of endosome
Aspect: cellular component
Evidence codes: IBA biological aspect of ancestor; IDA direct assay; IPI physical interaction

Genes annotated directly (6):
- PEP3 (tethering complex subunit PEP3): part of, IDA PMID:17488625; IPI PMID:23417307
- PEP5 (tethering complex subunit PEP5): part of, IDA PMID:17488625; IPI PMID:23417307
- VPS16 (tethering complex subunit VPS16): part of, IDA PMID:17488625; IPI PMID:23417307
- VPS3 (CORVET complex subunit VPS3): part of, IDA PMID:17488625; IPI PMID:23417307
- VPS33 (tethering complex ATP-binding subunit VPS33): part of, IDA PMID:17488625; IPI PMID:23417307; IBA
- VPS8 (CORVET complex membrane-binding subunit VPS8): part of, IDA PMID:17488625; IPI PMID:23417307; IBA
